# innate immune response in mucosa

Organism: Homo sapiens
Source: Gene Ontology annotations
Aspect: biological process
Evidence codes: IBA biological aspect of ancestor; IDA direct assay; IEA electronic annotation; ISS sequence or structural similarity; NAS non-traceable author statement

Any process of the innate immune response that takes place in the mucosal tissues.

Genes annotated directly (19):
- RPL39 (ribosomal protein L39): involved in, IDA (occurs in colonic mucosa) PMID:12860195
- FAU (FAU ubiquitin like and ribosomal protein S30 fusion): involved in, IDA (occurs in colonic mucosa) PMID:12860195
- H2BC21 (H2B clustered histone 21): involved in, IDA (occurs in colonic mucosa) PMID:12860195; IBA
- DEFB1 (defensin beta 1): involved in, IDA (occurs in colonic mucosa) PMID:12860195; IBA
- H2BC10 (H2B clustered histone 10): involved in, IDA (occurs in colonic mucosa) PMID:12860195; IBA
- APOA4 (apolipoprotein A4): involved in, IDA PMID:15254593; IEA
- DEFA3 (defensin alpha 3): involved in, IDA (occurs in colonic mucosa) PMID:12860195
- H2BC12 (H2B clustered histone 12): involved in, IDA (occurs in colonic mucosa) PMID:12860195; IBA
- SFTPD (surfactant protein D): involved in, ISS
- NOS2 (nitric oxide synthase 2): involved in, NAS PMID:18390757
- H2BC11 (H2B clustered histone 11): involved in, IDA (occurs in colonic mucosa) PMID:12860195; IBA
- H2BC12L (H2B clustered histone 12 like): involved in, IDA (occurs in colonic mucosa) PMID:12860195; IBA
- BPIFB1 (BPI fold containing family B member 1): involved in, IDA PMID:21900486; IBA
- LTF (lactotransferrin): involved in, IDA PMID:12037568
- CLDN2 (claudin 2): involved in, ISS; IEA
- PLA2G1B (phospholipase A2 group IB): involved in, IDA (occurs in colonic mucosa) PMID:12860195
- DEFA1 (defensin alpha 1): involved in, IDA (occurs in colonic mucosa) PMID:12860195
- CAMP (cathelicidin antimicrobial peptide): involved in, IDA (occurs in colonic mucosa) PMID:12860195
- RNASE3 (ribonuclease A family member 3): involved in, IDA (occurs in colonic mucosa) PMID:12860195; IBA

Genes annotated directly: involved in, IBA (12):
- H2BC18 (H2B clustered histone 18)
- RNASE2 (ribonuclease A family member 2)
- H2BC20P (H2B clustered histone 20, pseudogene)
- H2BC19P (H2B clustered histone 19, pseudogene)
- H2BC26 (H2B clustered histone 26)
- H2BC13 (H2B clustered histone 13)
- H2BC5 (H2B clustered histone 5)
- H2BC3 (H2B clustered histone 3)
- H2BC9 (H2B clustered histone 9)
- H2BC15 (H2B clustered histone 15)
- H2BC14 (H2B clustered histone 14)
- H2BC17 (H2B clustered histone 17)

Identifier: GO:0002227
Parent terms: is a mucosal immune response; is a innate immune response
